Organism: Homo sapiens
Source: Human Phenotype Ontology gene annotations

Genes with this phenotype in their diseases (1):
- OPN1LW (opsin 1, long wave sensitive): red color blindness (OMIM:303900)

Phenotype: Protanomaly
A type of anomalous trichromacy associated with defective long-wavelength-sensitive (L) cones, causing the sensitivity spectrum to be shifted toward medium wavelengths. This leads to difficulties especially in distinguishing red and green.
Identifier: HP:0200018
Synonyms: Colorblindness, partial, protan series; Red-weak
Parent terms: is a Red-green dyschromatopsia; is a Anomalous trichromacy
